Disease: hereditary angioedema 1
Species: Homo sapiens
Database: Alliance of Genome Resources disease annotations
Description: A hereditrary angioedema characterized by episodic local subcutaneous edema and submucosal edema involving the upper respiratory and gastrointestinal tracts and that has material basis in heterozygous mutation in the C1 inhibitor gene (C1NH, SERPING1) on chromosome 11q.12.1.
Identifier: DOID:0080939
Synonyms: deficiency of C1 esterase inhibitor; HAE1; hereditary angioedema, autosomal recessive; hereditary angioedema type 1; hereditary angioedema type I; HEREDITARY ANGIOEDEMA WITH C1INH DEFICIENCY
Parent terms: is a autosomal recessive disease; is a C1 inhibitor deficiency; is a hereditary angioedema
Evidence codes: IAGP association of genotype and phenotype

Associated genes (1):
- SERPING1 (serpin family G member 1): implicated, IAGP
